# TE11_OESOPHAGUS

Organism: Homo sapiens
Source: Harmonizome dataset CCLE Cell Line Proteomics
Set type: cell line
Association: gene-cell line associations by differential expression of genes across cell lines
Measurement: protein expression by mass spectrometry

Esophageal Squamous Cell Carcinoma cell line (Cancer Cell Line Encyclopedia)

Genes (340):
BLTP2, TRAPPC2L, GCA, GPSM1, BRD8, STK17A, GMIP, MED26, NKIRAS2, PPM1E, EIF2AK4, MYH2, LYPLA2, HSPA12A, NGLY1, CDC37L1, CRABP1, PHKG2, HDHD2, KRIT1, TMEM106B, AFG2B, GRPEL2, TELO2, PEX26,
ZBTB33, FAM8A1, TMEM94, MIER2, PTPN7, PAIP1, PET100, RIC8B, ZNFX1, B4GALT5, WDR19, CUTA, TRIM26, MINDY2, LZIC, KHNYN, ABRAXAS2, MAP2K2, KIF3C, TRPC1, MON1B, SSBP1, KLF10, LRRFIP1, SIPA1L2,
ZBTB43, FBXO3, ACP1, ARPIN, PTPMT1, FAM221A, HTRA1, PRDM15, SNTB1, GPBP1, MATR3, UQCC1, LMTK2, CCL14, CA1, SMCR8, ALCAM, PRPSAP2, SUCLA2, TGFB1I1, SOD3, SAV1, PMPCA, SLC4A2, MTDH,
DLG1, FBXW7, PSMD10, ATP6V0A2, SYBU, HES1, GGA2, PPP1R14B, EMSY, ARPC2, ARL6IP5, RSU1, CAB39, SRRT, AKAP10, MORF4L1, LRRFIP2, FITM2, GNE, ETFB, SYPL1, CRYBG1, CORO1C, FIS1, AP2A1,
DGKE, DHX9, RPL24, POLR1E, CCM2, FRS2, LRPPRC, CRIM1, RNLS, LMBRD2, UBXN6, SMAD2, DYNC1I1, NHS, TRPM7, UGT1A10, UEVLD, TRIM22, CRYM, HMCES, UBASH3B, LPXN, MRPL37, ASB9, ARHGAP21,
DIPK2A, CSPP1, CKS1B, WDHD1, CASP7, IGFN1, WIPF2, GPX8, NFE2L1, PRDX4, NONO, KDM5C, TSEN2, GALK2, AGTRAP, GABARAPL1, GSDMD, CPSF3, SENP1, PUDP, PRDX2, NHERF1, FHIP2B, TSN, COBLL1,
STXBP5, WWP2, ELP1, KAT6B, SDAD1, PELP1, DOT1L, CASP2, GORASP1, TMLHE, NENF, NCBP1, ARPC5, DUSP11, DYNLT1, EXTL3, LRP11, TPP2, CDC123, TRIM72, GSTT2, JMJD1C, EDEM2, SAP30BP, STK25,
SNX24, ALMS1, CDS2, PABIR2, ERP44, NDUFA11, EIF4A2, TBC1D12, PPIG, RNF34, SEC24C, PGPEP1, ATG12, PNPLA8, GOT2, B4GALT4, MFGE8, GINS3, ERCC6L, MIX23, RPS4Y1, CDC16, SPTBN4, GRAMD1B, SF3B3,
CHORDC1, LIMD1, SUCLG2, IVL, PSMC3, ATP5F1C, CLTB, RPL13A, FERMT3, CISD1, OTUD6B, CYFIP1, SEH1L, ACAD9, SPAG5, WDR37, BCKDHB, HMBS, RHOB, CAMKK2, MMP15, FIP1L1, LACTB, SGTB, TOM1,
MIER3, HDDC3, FKBP15, DHDDS, YARS1, FRMD8, HYI, ZNF143, VAPA, COMMD5, PSG3, SMC4, GNL1, SELENOH, SNRNP70, MAGEA10, COX6C, OFD1, SCARB1, MYL9, UMPS, CROCC, IFIT5, DNAJC2, COMTD1,
ARV1, FAS, PTPN14, RFXAP, PIK3AP1, LGALS9, ARL2, UROD, KDSR, TCF20, ITPR2, EMC1, ITPRIPL2, AFG2A, RBBP6, DUSP22, GOLPH3L, ATL1, ABCB4, GPBP1L1, CEP170, TRUB1, CEMIP, ALG11, PITPNB,
RNF25, AK4, PEPD, TCOF1, RBMX2, UBIAD1, PLAA, PFDN1, ZNF316, ZCCHC3, REPIN1, ATG3, CNNM4, PNMA5, NSMCE1, SDE2, CNPY3, PSMA3, CSNK2A1, LMBRD1, TEX10, SLC35F2, HLA-C, NSFL1C, RHEBP1,
SRM, ATG16L1, SREBF2, DENND11, LTBP1, RBM15B, NUP93, UGDH, SECISBP2L, ZNF629, ANXA4, RPAP1, ALDH16A1, CSNK2A2, MAP3K5, PPP6R1, WBP11, RBBP5, RB1CC1, BHLHE41, MRPS5, PUF60, WASF2, SMARCD1, RAB3C,
MPHOSPH8, HCCS, MYH9, RNF168, CHTF8, POSTN, ELAC2, TOP1, SHROOM2, NDE1, RBMS1, XPO1, PPP4R3A, ANP32B, SIRT2

Link: https://depmap.org/portal/cell_line/TE11_OESOPHAGUS
